Gene list: fusion of sperm to egg plasma membrane
Species: Homo sapiens
Database: Harmonizome dataset GO Biological Process Annotations
Description: The binding and fusion of a sperm, having penetrated the zona pellucida, with the plasma membrane of the oocyte. Binding occurs at the posterior (post-acrosomal) region of the sperm head. (Gene Ontology, GO_0007342)
Link: http://amigo.geneontology.org/amigo/term/GO:0007342
Set type: biological process
Association: gene-biological process associations from curated gene annotations
Measurement: association by literature curation

Genes (12):
CRISP1, ADAM2, CATSPER1, TPST2, SPAM1, IZUMO1, EQTN, ROPN1B, SERPINA5, CD9, SPESP1, IZUMO1R
